hsa-miR-3940-3p
Homo sapiens, DIANA-TarBase v9

Targets supported by HITS-CLIP (53):
ABCD3, ALDH18A1, ALG8, ARRDC1, CELSR1, CMIP, CNN2, CORO1C, CREBRF, DNAJC13, DNMT1, ELK4, ENSG00000272772, FAF2, FOXRED2, FUT1, HUWE1, LAPTM5, MRPS18B, MYH10, NADK, NCAPG, NLK, NUP155, PABPC4,
PAFAH1B1, PDGFC, PHF12, PRKDC, PRRC2A, RHOG, SACS, SEL1L, SIPA1L3, SKP1, SLC17A5, SLC2A4RG, SLC75A1, SMIM13, SORT1, STX3, SYPL1, TESK1, TMCC1, TRIM56, TUBA1B, VDAC3, WDR46, WDR77, ZDHHC23,
ZNF281, ZNF503, ZNF608

Targets supported by HITS-CLIP, PAR-CLIP (1):
- KRT7 (keratin 7)

Targets supported by PAR-CLIP (169):
ABCC1, ACTN1, ADGRL1, AKIRIN1, AKT1, AMOTL1, APH1A, APP, ARF1, ARID3A, ARL8B, ASB1, ASNS, ATAD3A, ATAD3B, BAK1, BAX, BCL9, BIRC6, BUD13, CAMK2N1, CBL, CCT8, CD151, CDCP1,
CDK10, CHERP, CKAP5, CLN6, CLPB, CNP, COLGALT1, COPG1, COTL1, CST3, CYTH3, DCAF7, DENND4B, DSTN, DTL, DUSP3, DUSP4, E2F4, EIF4G1, EPHA2, FBRSL1, FEM1B, FLNB, FOXM1, GALNT2,
GANAB, GNB2, GPAA1, GPRC5A, GRB10, GRB2, GRWD1, GTPBP2, GUSB, HM13, HNRNPA2B1, HNRNPUL1, IBA57, IGF2, IPO4, IRS1, JAG2, JARID2, KCNJ12, KCNN4, KCTD5, KDELR1, KDM5C, KMT2D, LASP1,
LEMD3, LPAR2, LRP10, LSM4, MAP4, MCL1, MDC1, MECP2, MUC5B, MYC, MYO9B, NARS1, NFE2L1, NIBAN2, NLRX1, NT5E, OSGEP, PARP10, PCM1, PDGFB, PDIA3, PDXK, PHLDA3, PIAS1, PIEZO1,
PIGM, PIGQ, PLEKHM2, POU2F1, PPARG, PPP1CA, PSMD3, PTBP1, PTPA, PTPRF, RAB1B, RAB35, RAB7A, RABEP1, RALGAPA1, RBM27, RELT, RHOF, RIMOC1, RPL3, RPN2, RPS11, SAFB, SBNO2, SEC24C,
SEMA7A, SERINC1, SIPA1L1, SLC20A2, SLC25A37, SLC38A1, SLPI, SMAD3, SMARCC2, SRCAP, SRGN, SRRM2, STAU1, STK35, TBL2, TDP1, TGFBR2, TGM2, TINAGL1, TIPARP, TMED7, TMEM38B, TOMM34, TP63, TRIM25,
TRPS1, TSLIG3A, TSNARE1, TUBA1C, UBA1, UBALD2, UBAP2L, UBE2Z, UBQLN1, USP34, VCL, WASF2, WNT7B, WWTR1, ZDHHC12, ZFP36L1, ZFYVE1, ZNF704, ZSWIM8

Targets supported by qCLASH (4):
JTB ENSG00000285641 RPL13 TSTD1
